TRIBUTYL PHOSPHATE
Homo sapiens, DSigDB

Evidence: PubChem bioassay activity

Targets (1):
- ESR1 (estrogen receptor 1): Potency 30.6379 uM
